Organism: Homo sapiens
Source: Enrichr library Rummagene signatures
Set type: gene sets mined from supplementary tables of open-access papers
Resource: https://rummagene.com/

Labelled up (33):
- SDS (serine dehydratase)
- SAMD12 (sterile alpha motif domain containing 12)
- SLC6A19 (solute carrier family 6 member 19)
- SLC15A1 (solute carrier family 15 member 1)
- ARRDC4 (arrestin domain containing 4)
- PSPH (phosphoserine phosphatase)
- SLC12A8 (solute carrier family 12 member 8)
- SNAP29 (synaptosome associated protein 29)
- ECH1 (enoyl-CoA hydratase 1)
- PIR (pirin)
- MERTK (MER proto-oncogene, tyrosine kinase)
- TXNL4B (thioredoxin like 4B)
- NDUFS8 (NADH:ubiquinone oxidoreductase core subunit S8)
- TKFC (triokinase and FMN cyclase)
- SCARA5 (scavenger receptor class A member 5)
- STRA6 (signaling receptor and transporter of retinol STRA6)
- ACAT1 (acetyl-CoA acetyltransferase 1)
- AKAP7 (A-kinase anchoring protein 7)
- NNT (nicotinamide nucleotide transhydrogenase)
- GCH1 (GTP cyclohydrolase 1)
- ERAL1 (Era like 12S mitochondrial rRNA chaperone 1)
- MFSD6L (major facilitator superfamily domain containing 6 like)
- UBE2E3 (ubiquitin conjugating enzyme E2 E3)
- KRIT1 (KRIT1 ankyrin repeat containing)
- NPY4R2 (neuropeptide Y receptor Y4-2)
- NPY4R (neuropeptide Y receptor Y4)
- RNGTT (RNA guanylyltransferase and 5'-phosphatase)
- AGO2 (argonaute RISC catalytic component 2)
- ATP6V1B2 (ATPase H+ transporting V1 subunit B2)
- SLC22A14 (solute carrier family 22 member 14)
- ZBTB16 (zinc finger and BTB domain containing 16)
- CYP51A1 (cytochrome P450 family 51 subfamily A member 1)
- FRMD4A (FERM domain containing 4A)

Gene list: PMC6996360-HEP4-4-219-s001.xlsx-M0 M5-up-Ensembl Gene Name
Study: PMC6996360
